Disease: trichotillomania
Species: Homo sapiens
Database: Rat Genome Database disease ontology annotations
Description: An impulse control disorder that involves the uncontrollable plucking of ones hair.
Identifier: DOID:0050587
Synonyms: trichotillomanias; TTM
Parent terms: is a impulse control disorder
Evidence codes: EXP inferred from experiment; IAGP association of genotype and phenotype; ISS sequence or structural similarity

Genes annotated directly (7):
- CPAP (centrosome assembly and centriole elongation protein): IAGP from ClinVar PMID:15793586
- HOXB8 (homeobox B8): EXP from CTD PMID:11779477; ISS from MouseDO
- MTO1 (mitochondrial tRNA translation optimization 1): IAGP from ClinVar PMID:22608499
- PCDH19 (protocadherin 19): IAGP from ClinVar
- PRSS12 (serine protease 12): IAGP from ClinVar PMID:25741868
- PTCH1 (patched 1): IAGP from ClinVar PMID:25637381
- SLITRK1 (SLIT and NTRK like family member 1): EXP from CTD; IAGP from OMIM; IAGP from ClinVar PMID:25741868
